Organism: Drosophila melanogaster
Source: Gene Ontology annotations
Aspect: molecular function
Evidence codes: IDA direct assay; ISS sequence or structural similarity

Genes annotated directly (1):
- mGluR: enables, IDA PMID:12923296

Shown not to apply (1):
- mtt (mangetout): enables, IDA PMID:14660580; ISS PMID:14660580

GO term: glutamate binding
Binding to glutamate, the anion of 2-aminopentanedioic acid.
Identifier: GO:0016595
Synonyms: glutamic acid binding
Parent terms: is a amino acid binding; is a carboxylic acid binding
